Gene list: G2 M PHASE
Species: Homo sapiens
Database: SignatureDB (Staudt laboratory)

Genes (6):
- ASPM
- AURKA
- AURKB
- BIRC5
- CENPF
- PLK1
